Organism: Homo sapiens
Source: DisGeNET, all sources
Class: Experimental Model of Disease

Score 0.3 or more (40):
- AHR (aryl hydrocarbon receptor)
- ALB (albumin)
- CALCA (calcitonin related polypeptide alpha)
- CAT (catalase)
- CD69 (CD69 molecule)
- COL2A1 (collagen type II alpha 1 chain)
- CP (ceruloplasmin)
- CRP (C-reactive protein)
- DNMT1 (DNA methyltransferase 1)
- EGFR (epidermal growth factor receptor)
- ACSL1 (acyl-CoA synthetase long chain family member 1)
- ACSL4 (acyl-CoA synthetase long chain family member 4)
- GSK3B (glycogen synthase kinase 3 beta)
- IFNG (interferon gamma)
- IL1B (interleukin 1 beta)
- IL4 (interleukin 4)
- IL6 (interleukin 6)
- IL10 (interleukin 10)
- IL13 (interleukin 13)
- IL17A (interleukin 17A)
- LEP (leptin)
- MMP3 (matrix metallopeptidase 3)
- MPO (myeloperoxidase)
- TNFRSF11B (TNF receptor superfamily member 11b)
- ABCB1 (ATP binding cassette subfamily B member 1)
- PTGER4 (prostaglandin E receptor 4)
- RAG2 (recombination activating 2)
- SAA1 (serum amyloid A1)
- SFRP4 (secreted frizzled related protein 4)
- STAT1 (signal transducer and activator of transcription 1)
- STAT3 (signal transducer and activator of transcription 3)
- TAC1 (tachykinin precursor 1)
- TNF (tumor necrosis factor)
- VEGFA (vascular endothelial growth factor A)
- IL33R (interleukin 33 receptor)
- ADIPOQ (adiponectin, C1Q and collagen domain containing)
- ACSL5 (acyl-CoA synthetase long chain family member 5)
- TXNDC5 (thioredoxin domain containing 5)
- IL33 (interleukin 33)
- MIR152 (microRNA 152)

Score 0.1 to 0.3 (3):
- DNASE2 (deoxyribonuclease 2, lysosomal)
- FCGR1A (Fc gamma receptor Ia)
- MIR26A1 (microRNA 26a-1)

Disease: Arthritis, Experimental
UMLS: C0993582
